Ideonella dechloratans: curated Gene Ontology annotations
Source: UniProt-GOA
Evidence codes: IDA direct assay

periplasmic space (cellular component, GO:0042597)
- cld (Chlorite dismutase): located in, IDA PMID:11472023

chlorite O2-lyase activity (molecular function, GO:0050587)
- cld: enables, IDA PMID:11472023
